# Human rhinovirus A22 2C

Organism: Homo sapiens
Source: Enrichr library Virus-Host PPI P-HIPSTer 2020
Set type: human proteins that interact, or are predicted to interact, with a virus or viral protein
Resource: http://phipster.org/

Genes (33):
SPG7 YWHAG UBD SRC TAP2 PSMC4 PSMC1 YWHAH YWHAZ BRCA1 TERF1 SFN UBC FN1 TERF2 PAICS ATAD3A KATNAL2 STAT3 CDKN2A ATM STAT1 RAD23B TK1 GRB2
YWHAQ YME1L1 YWHAB VCP NFKB1 YWHAE PSMC2 FIGNL1
